Organism: Schizosaccharomyces pombe
Source: PomBase single-locus phenotype annotations

Genes whose perturbation gives this phenotype (1):
- cdc23 (MCM-associated protein Mcm10): cdc23-CD3 (partial_amino_acid_deletion, Not assayed or wild type, Enzyme assay data) PMID:16720577

Phenotype: abolished DNA primase activity
A molecular function phenotype in which DNA primase activity is absent.
Identifier: FYPO:0003996
Synonyms: DNA primase activity abolished
Parent terms: is a abolished catalytic activity; is a abnormal DNA primase activity
